Organism: Homo sapiens
Source: DisGeNET, all sources
Class: Disease or Syndrome

Score below 0.1, mostly text-mined (7):
- SERPINH1 (serpin family H member 1)
- TNFRSF8 (TNF receptor superfamily member 8)
- ENO1 (enolase 1)
- HLA-DRB1 (major histocompatibility complex, class II, DR beta 1)
- PCNA (proliferating cell nuclear antigen)
- CCL5 (C-C motif chemokine ligand 5)
- TNF (tumor necrosis factor)

Disease: Collagen-vascular disease
UMLS: C0262428
